# Keratoconjunctivitis, Vernal

Organism: Homo sapiens
Source: DisGeNET, all sources
Class: Disease or Syndrome

Score below 0.1, mostly text-mined (40):
IL4, TSLP, IL5, NGF, TLR9, CSF2, F2RL1, GYPC, HMGB1, IFNA2, IFNG, IL10, IL13, SMAD2, MMP9, MUC5AC, SERPINE1, PLAU, PLG, RNASE3, CCL11, CCL20, CCL24, SMN1, SMN2,
TGFB1, THY1, TIMP1, TIMP2, TLR2, TLR4, TNFSF4, TNFRSF4, VEGFA, NR1I2, CCL26, CHIA, SLC52A1, PRAP1, C20orf181

UMLS: C0022577
